Organism: Homo sapiens
Source: Harmonizome dataset GeneRIF Biological Term Annotations
Set type: biological term
Association: gene-biological term associations from literature-supported statements describing functions of genes
Measurement: association by literature curation

Genes (370):
ABCB1 ABCB5 ABL1 ACE ACE2 ACTC1 ADAM17 ADAMTS4 ADRB1 AFDN AGER AGT AGTR1 AKAP13 AKT1 ALK ANPEP ANXA2 APBB1IP ARAF ARFGAP1 ARHGAP35 ARHGEF16 ARHGEF2 ATP1A2
ATR AURKA BCL2 BCR BECN1 BHLHE41 BIN1 BNIP3 BRAF BRD2 BTC BTRC CAMK2G CAPNS1 CARD11 CASP2 CAV1 CCKBR CCL15 CCL2 CCL3 CCN4 CCND1 CCND2 CCR1
CCR5 CD151 CD200R1 CD244 CD40 CDH1 CDK4 CDKN1A CDKN2A CEBPB CENPW CHIA CHKA CNKSR1 CNKSR2 CREB1 CRP CSF3R CTNNAL1 CTNNB1 CTSL CUL4A CXCL10 CXCL8 CXCR2
CXCR3 DAB2IP DDIT3 DDIT4 DDX43 DIAPH1 DIRAS3 DNMT3B DOK2 EFNB1 EGF EGFR ELK1 EML4 EPHA2 ERBB2 ERBB4 ERBIN EZH2 EZR F3 FBP1 FDPS FGF23 FGFR3
FLT4 FNTB FOS FOXM1 FUT4 FXYD3 GATA2 GGT1 GMIP GNA15 GNAI1 GNAQ GPLD1 GRB2 HIF1A HLF HRAS HSF1 ICAM4 ICMT IFNB1 IKBKE IL10 IL17RD IL1B
IL24 IL5 IL6 IL6ST ING1 ING5 IQGAP1 ITGA3 ITGA6 ITGAL ITGAX ITGB1 JUN KCNJ2 KHDRBS1 KIT KL KLRK1 KMT2A KRAS KSR1 KSR2 LCK LCN2 LGALS3
LGALS3BP MADD MAP2K1 MAP2K3 MAP2K6 MAP3K1 MAP3K2 MAP4K4 MAPK1 MAPK12 MAPK14 MAPK3 MAPK9 MDM2 MED23 MEN1 MET MIR143 MIR145 MIR155 MIR200C MIR21 MIR31 MIR378A MIR636
MIRLET7A1 MLLT3 MMD MMD2 MMP14 MMP2 MMP9 MRTFA MRTFB MSN MTOR MUC2 MYC MYD88 NANOG NDRG1 NEDD4 NEWENTRY NF1 NF2 NFKB1 NOL3 NOS2 NOS3 NOTCH1
NOX1 NPM1 NQO1 NRAS NRP1 OCLN OPCML PAG1 PARP1 PAX8 PDCD1 PDE6D PDGFB PDGFRA PDGFRB PDPK1 PDX1 PEBP1 PIK3C2B PIK3CA PIK3CB PIK3CG PIK3R6 PIN1 PLAAT2
PLAAT3 PLCB2 PLCB3 PLCG1 PLD1 PLD2 PLXNB1 PMAIP1 PML POLK POU5F1 PPARG PPP1R13B PPP1R14A PRKCA PRKCB PRKCD PRKCI PRKCQ PRL PTEN PTGS2 PTK2 PTK6 PTPA
PTPN11 PTPN12 PTPN3 PTPRG PTPRJ PXN RAB11A RAB34 RAB5A RABGAP1 RABGEF1 RAC1 RACK1 RAF1 RALA RALBP1 RALGDS RAN RANBP3 RANBP9 RAP1A RAP1GAP RAP2C RAPGEF3 RASA1
RASA2 RASA3 RASA4 RASAL1 RASGRP1 RASGRP2 RASGRP3 RASGRP4 RASIP1 RASL10B RASSF1 RASSF2 RASSF3 RASSF5 RASSF6 RB1 RCAN1 RCE1 RDX RECK RELA RET RFX1 RFX2 RFX3
RGL2 RGR RGS19 RHAG RHEB RHOA RHOB RHOD RHOQ RNASEL ROCK1 RREB1 RSU1 SCARB1 SDC2 SELE SEMA4D SERPINE2 SESN3 SHC1 SKAP1 SLC25A5 SLC39A1 SMAD2 SMAD3
SMAD4 SMN1 SOS1 SOS2 SP1 SPRED1 SRC SSTR2 STAT3 STAT5A SUMO1 SYNGAP1 TAP1 TBC1D10A TBC1D10B TBC1D10C TCF3 TERT TGFB1 THBS1 TIMP1 TIMP2 TLR2 TLR3 TMSB10
TNF TNFRSF10B TNFSF11 TOB2 TP53 TP53BP2 TPM1 TRO TSC2 TTC1 TXN UBR1 USP17L9P VAV1 VEGFA VIM VTN WNT1 ZDHHC9 ZNF512B

Gene list: ras
